SB-203580
Homo sapiens, DSigDB

Evidence: kinase inhibitor profiling, MRC panel

Targets (4):
- GSK3B (glycogen synthase kinase 3 beta): 12.0% of control activity at 10.00uM
- MAPK11 (mitogen-activated protein kinase 11): 12.0% of control activity at 1.00uM; 3.0% of control activity at 10.00uM
- CSNK1D (casein kinase 1 delta): 8.0% of control activity at 1.00uM; 0.0% of control activity at 10.00uM
- MAPK14 (mitogen-activated protein kinase 14): 9.0% of control activity at 1.00uM; 2.0% of control activity at 10.00uM
